microRNA set: positive regulation of interleukin-1 alpha production (GO:0032730)
Species: Homo sapiens
Database: miEAA, GO Annotations indirect mature

microRNAs (15):
- hsa-let-7d-5p
- hsa-miR-10b-3p
- hsa-miR-128-3p
- hsa-miR-1281
- hsa-miR-1976
- hsa-miR-335-5p
- hsa-miR-4279
- hsa-miR-4485-5p
- hsa-miR-4722-3p
- hsa-miR-498-5p
- hsa-miR-5571-5p
- hsa-miR-561-3p
- hsa-miR-6727-3p
- hsa-miR-6747-3p
- hsa-miR-6778-3p
